SLC1A5
Homo sapiens, Enrichr library BioPlex 2017

Set type: proteins that physically interact with the named protein or belong to its complex
Resource: http://bioplex.hms.harvard.edu/

Genes (14):
ATP9A, SLC25A46, CD47, HACD2, ZDHHC18, SPPL3, GPHRA, TM2D3, SLC25A24, MTCH2, SERINC1, ALG5, ABCB8, HSD17B7
